# abnormal pancreatic beta cell differentiation

Organism: Mus musculus
Source: Mouse Genome Informatics, Mammalian Phenotype annotations of single-gene genotypes

atypical production of or inability to produce the cells that secrete insulin and are located towards the center of the islets of Langerhans in the pancreas, and/or accumulation of pancreatic beta cell precursors

Genes whose perturbation gives this phenotype (10):
- Manf (mesencephalic astrocyte-derived neurotrophic factor): Manf<tm1a(KOMP)Wtsi>/Manf<tm1a(KOMP)Wtsi> PMID:24726366
- Tle3 (transducin-like enhancer of split 3): Tle3<tm1Jcc>/Tle3<tm1Jcc> PMID:22434868
- Sel1l (sel-1 suppressor of lin-12-like (C. elegans)): Sel1l<Gt(CA0017)Wtsi>/Sel1l<Gt(CA0017)Wtsi> PMID:20170518
- Pdx1 (pancreatic and duodenal homeobox 1): Pdx1<tm1Cvw>/Pdx1<tm1Cvw> PMID:8631275; Pdx1<tm2Cvw>/Pdx1<tm2Cvw> PMID:8631275
- Cacna1d (calcium channel, voltage-dependent, L type, alpha 1D subunit): Cacna1d<tm1Hssh>/Cacna1d<tm1Hssh> PMID:11581302
- Nkx2-2 (NK2 homeobox 2): Nkx2-2<tm1Jlr>/Nkx2-2<tm1Jlr> PMID:9584121
- Pcsk2 (proprotein convertase subtilisin/kexin type 2): Pcsk2<tm1Dfs>/Pcsk2<tm1Dfs> PMID:12933680
- Gdf11 (growth differentiation factor 11): Gdf11<tm1Sjl>/Gdf11<tm1Sjl> PMID:15548585
- Ildr2 (immunoglobulin-like domain containing receptor 2): Ildr2<W87*>/Ildr2<W87*> PMID:18654634
- Aldh1b1 (aldehyde dehydrogenase 1 family, member B1): Aldh1b1<tm1.1(KOMP)Vlcg>/Aldh1b1<tm1.1(KOMP)Vlcg> PMID:26518685

Identifier: MP:0009175
Synonyms: abnormal insulin-secreting cell differentiation; abnormal pancreatic B cell differentiation
Parent terms: is a abnormal cell differentiation; is a abnormal pancreatic beta cell morphology; is a abnormal endocrine pancreas development
